Relations of Homo sapiens PIM3 in MSigDB transcription factor motif sets, through Pathway Commons

PIM3 has its expression controlled by ESRRA; NRF1.